rRNA (cytosine-C5-)-methyltransferase activity
Aspergillus nidulans FGSC A4, Gene Ontology annotations

Catalysis of the transfer of a methyl group from S-adenosyl-L-methionine to cytosine to form 5-methylcytosine in small subunit ribosomal RNA.

Identifier: GO:0009383
Parent terms: is a C-methyltransferase activity; is a rRNA (cytosine) methyltransferase activity
Aspect: molecular function
Evidence codes: IBA biological aspect of ancestor; IEA electronic annotation

Genes annotated directly (3):
- ANIA_00625 (rRNA (cytosine-C5-)-methyltransferase RCM1): enables, IBA
- ANIA_00757 (tRNA (cytosine-C5-)-methyltransferase): enables, IBA
- ANIA_08073 (rRNA (cytosine-C5-)-methyltransferase NOP2): enables, IBA; IEA
